Organism: Mus musculus
Source: miEAA, miRPathDB GO Biological process mature

microRNAs (6):
mmu-miR-196a-5p, mmu-miR-196b-5p, mmu-miR-1a-3p, mmu-miR-206-3p, mmu-miR-222-3p, mmu-miR-331-5p

microRNA set: translational initiation
